PMC8346571-41467 2021 25105 MOESM6 ESM.xlsx-m6A down-Unnamed 3
Homo sapiens, Enrichr library Rummagene signatures

Study: PMC8346571
Set type: gene sets mined from supplementary tables of open-access papers
Resource: https://rummagene.com/

Labelled down (57):
FOXO3, SLC67A2, ZSCAN12, FAM107B, HCN4, TMEM126B, CYP2J2, RBM20, MTCL3, PORCN, PDE4D, LYRM4, ARHGAP12, COX14, AMER2, ANK3, BBS12, SLC9D1, CDCA3, GALNT9, PRSS23, S1PR5, MRPS6, TXNDC12, ZFHX3,
ACADM, ERICH5, EDNRA, ABTB2, CPNE1, MAML3, NT5DC2, ING1, SLC27A6, UGT8, SYNC, FZD9, BACE1, SERPINH1, FGF2, TRMT44, POC1B-GALNT4, TMCC2, COL13A1, MFAP3, ATG12, TAF4, TK2, ACAT2, KEAP1,
GALNT4, NFATC1, SYN1, RANBP10, DMTF1, NRARP, BLNK
